Organism: Rattus norvegicus
Source: Alliance of Genome Resources disease annotations
Evidence codes: IEA electronic annotation

Associated genes (1):
- Clrn1 (clarin 1): implicated via orthology, IEA based on CLRN1 (Hsa)

Disease: retinitis pigmentosa 61
A retinitis pigmentosa that has material basis in mutation in the CLRN1 gene on chromosome 3q25.
Identifier: DOID:0110373
Synonyms: RP61
Parent terms: is a retinitis pigmentosa
